embryonic organ development (GO:0048568)
Homo sapiens, miEAA, GO Annotations indirect mature

microRNAs (330):
hsa-miR-34c-3p, hsa-miR-1261, hsa-miR-6890-3p, hsa-miR-1277-5p, hsa-miR-3150b-3p, hsa-miR-197-3p, hsa-miR-10b-5p, hsa-miR-6832-3p, hsa-miR-1281, hsa-miR-548n, hsa-miR-510-3p, hsa-miR-6779-5p, hsa-miR-202-3p, hsa-miR-19a-3p, hsa-miR-16-5p, hsa-miR-103a-3p, hsa-miR-8080, hsa-miR-27a-3p, hsa-miR-32-5p, hsa-miR-660-3p, hsa-miR-1237-3p, hsa-miR-4762-3p, hsa-miR-185-5p, hsa-miR-6835-3p, hsa-miR-623,
hsa-miR-4698, hsa-miR-638, hsa-miR-1253, hsa-miR-128-3p, hsa-miR-4689, hsa-miR-6815-5p, hsa-miR-302b-5p, hsa-miR-196b-5p, hsa-miR-4445-3p, hsa-miR-940, hsa-miR-1343-3p, hsa-miR-617, hsa-miR-499b-3p, hsa-miR-6808-5p, hsa-miR-885-3p, hsa-miR-181a-5p, hsa-miR-6747-3p, hsa-miR-760, hsa-miR-6750-5p, hsa-miR-410-3p, hsa-miR-1273h-5p, hsa-miR-204-5p, hsa-miR-125b-5p, hsa-miR-2116-3p, hsa-miR-548aj-5p,
hsa-miR-548an, hsa-miR-98-5p, hsa-miR-4695-3p, hsa-miR-548g-5p, hsa-miR-877-3p, hsa-miR-29a-5p, hsa-miR-3196, hsa-miR-4724-5p, hsa-miR-29b-3p, hsa-miR-1912-3p, hsa-miR-3192-3p, hsa-miR-4736, hsa-miR-4728-5p, hsa-miR-6802-3p, hsa-miR-766-5p, hsa-miR-765, hsa-miR-3689b-3p, hsa-miR-769-3p, hsa-miR-6843-3p, hsa-miR-7-5p, hsa-miR-574-5p, hsa-miR-1324, hsa-miR-1908-5p, hsa-miR-6829-3p, hsa-miR-6849-5p,
hsa-miR-215-5p, hsa-miR-4521, hsa-miR-23a-5p, hsa-miR-4763-3p, hsa-miR-377-3p, hsa-miR-3616-5p, hsa-miR-1247-3p, hsa-miR-3680-3p, hsa-miR-7847-3p, hsa-miR-181a-2-3p, hsa-miR-6852-5p, hsa-miR-6816-3p, hsa-miR-2116-5p, hsa-miR-3681-5p, hsa-miR-96-5p, hsa-miR-1203, hsa-miR-3156-3p, hsa-miR-92a-3p, hsa-miR-6791-3p, hsa-miR-367-3p, hsa-miR-455-3p, hsa-miR-548e-5p, hsa-miR-4710, hsa-miR-5011-5p, hsa-miR-22-5p,
hsa-miR-377-5p, hsa-miR-548x-5p, hsa-miR-624-3p, hsa-miR-6880-5p, hsa-miR-6865-5p, hsa-miR-548t-5p, hsa-miR-1468-3p, hsa-miR-153-3p, hsa-miR-4267, hsa-miR-4499, hsa-miR-3184-5p, hsa-miR-3941, hsa-miR-30b-3p, hsa-miR-302a-5p, hsa-miR-23b-5p, hsa-miR-3140-5p, hsa-miR-1228-3p, hsa-miR-6837-5p, hsa-let-7d-5p, hsa-miR-337-5p, hsa-miR-1236-3p, hsa-miR-548at-5p, hsa-miR-8485, hsa-miR-5585-3p, hsa-miR-181b-5p,
hsa-miR-6867-5p, hsa-miR-92b-3p, hsa-miR-4307, hsa-miR-511-3p, hsa-miR-5584-5p, hsa-miR-6783-3p, hsa-miR-190a-3p, hsa-miR-4784, hsa-miR-21-5p, hsa-miR-4748, hsa-miR-512-5p, hsa-miR-448, hsa-miR-8062, hsa-miR-3140-3p, hsa-miR-5583-5p, hsa-miR-5692a, hsa-miR-378a-5p, hsa-miR-193b-3p, hsa-miR-4722-3p, hsa-miR-34a-3p, hsa-miR-4282, hsa-miR-6506-5p, hsa-miR-6816-5p, hsa-miR-6134, hsa-miR-186-5p,
hsa-miR-326, hsa-miR-125a-3p, hsa-miR-329-3p, hsa-miR-6790-3p, hsa-miR-3139, hsa-miR-139-3p, hsa-miR-6720-5p, hsa-miR-93-5p, hsa-let-7b-5p, hsa-miR-6512-3p, hsa-miR-198, hsa-miR-5580-5p, hsa-miR-615-3p, hsa-miR-5006-3p, hsa-miR-6799-5p, hsa-miR-144-3p, hsa-miR-4433b-3p, hsa-miR-3691-5p, hsa-miR-663a, hsa-miR-6086, hsa-miR-219a-1-3p, hsa-miR-431-5p, hsa-miR-4487, hsa-miR-9-3p, hsa-miR-450b-5p,
hsa-miR-5196-5p, hsa-miR-7113-5p, hsa-miR-4789-3p, hsa-miR-6822-5p, hsa-miR-3689d, hsa-miR-203a-3p, hsa-miR-503-3p, hsa-miR-6736-3p, hsa-miR-1197, hsa-let-7a-5p, hsa-miR-4255, hsa-miR-4672, hsa-miR-4713-3p, hsa-miR-548l, hsa-miR-6868-5p, hsa-miR-4326, hsa-miR-8055, hsa-miR-1295b-5p, hsa-miR-548aw, hsa-miR-590-3p, hsa-miR-6879-5p, hsa-miR-548az-5p, hsa-miR-3129-3p, hsa-miR-140-3p, hsa-miR-4301,
hsa-miR-26a-5p, hsa-let-7f-5p, hsa-miR-6821-3p, hsa-miR-6077, hsa-miR-6780a-5p, hsa-miR-4485-5p, hsa-miR-363-3p, hsa-miR-4500, hsa-miR-495-3p, hsa-miR-25-3p, hsa-miR-33a-3p, hsa-miR-4722-5p, hsa-miR-196a-5p, hsa-miR-670-3p, hsa-miR-132-3p, hsa-miR-6886-5p, hsa-miR-9500, hsa-let-7g-5p, hsa-miR-4304, hsa-miR-6734-3p, hsa-miR-6882-3p, hsa-miR-4747-5p, hsa-miR-548p, hsa-miR-4465, hsa-miR-6893-5p,
hsa-miR-3689c, hsa-miR-6883-5p, hsa-miR-499b-5p, hsa-miR-362-3p, hsa-miR-6787-3p, hsa-miR-423-5p, hsa-miR-149-3p, hsa-miR-6742-3p, hsa-miR-6787-5p, hsa-miR-451b, hsa-miR-497-5p, hsa-miR-3920, hsa-miR-149-5p, hsa-miR-6733-5p, hsa-miR-6848-3p, hsa-let-7c-5p, hsa-miR-4772-3p, hsa-miR-4464, hsa-miR-4685-5p, hsa-miR-6505-3p, hsa-miR-3153, hsa-miR-3180, hsa-miR-4713-5p, hsa-miR-320a-3p, hsa-miR-6727-3p,
hsa-miR-656-3p, hsa-miR-9-5p, hsa-miR-5004-3p, hsa-miR-1-3p, hsa-miR-708-5p, hsa-miR-873-5p, hsa-miR-5187-3p, hsa-miR-26b-5p, hsa-miR-6770-5p, hsa-miR-19b-1-5p, hsa-miR-6871-5p, hsa-miR-4755-5p, hsa-miR-7854-3p, hsa-miR-4775, hsa-miR-24-3p, hsa-miR-3689a-3p, hsa-miR-1976, hsa-miR-1207-5p, hsa-miR-619-5p, hsa-miR-129-5p, hsa-miR-557, hsa-miR-1286, hsa-miR-603, hsa-let-7i-5p, hsa-miR-561-3p,
hsa-miR-346, hsa-miR-6739-5p, hsa-miR-573, hsa-miR-1304-3p, hsa-miR-450b-3p, hsa-miR-6858-5p, hsa-let-7e-5p, hsa-miR-3180-3p, hsa-miR-580-3p, hsa-miR-6165, hsa-miR-28-5p, hsa-miR-548f-5p, hsa-miR-409-3p, hsa-miR-3934-5p, hsa-miR-4632-3p, hsa-miR-764, hsa-miR-151a-3p, hsa-miR-1297, hsa-miR-302f, hsa-miR-6785-5p, hsa-miR-4468, hsa-miR-494-3p, hsa-miR-133a-5p, hsa-miR-558, hsa-miR-7106-5p,
hsa-miR-148b-3p, hsa-miR-1264, hsa-miR-3124-3p, hsa-miR-211-5p, hsa-miR-507, hsa-miR-640, hsa-miR-3714, hsa-miR-124-3p, hsa-miR-499a-3p, hsa-miR-4458, hsa-miR-6851-5p, hsa-miR-222-3p, hsa-miR-302d-5p, hsa-miR-335-5p, hsa-miR-532-3p, hsa-miR-19b-3p, hsa-miR-4279, hsa-miR-7150, hsa-miR-8066, hsa-miR-192-5p, hsa-miR-4764-5p, hsa-miR-6513-3p, hsa-miR-215-3p, hsa-miR-101-5p, hsa-miR-6515-3p,
hsa-miR-466, hsa-miR-223-5p, hsa-miR-3074-5p, hsa-miR-181d-5p, hsa-miR-150-5p
